Disease: Heinz body anemia
Species: Homo sapiens
Database: GenCC gene-disease validity submissions
Identifier: MONDO:0007705

Genes (3):
- HBA1 (hemoglobin subunit alpha 1): limited (autosomal recessive, Labcorp Genetics (formerly Invitae)) PMID:2833478; strong (autosomal dominant, PanelApp Australia)
- HBA2 (hemoglobin subunit alpha 2): limited (autosomal dominant, Labcorp Genetics (formerly Invitae)) PMID:2833478 PMID:5639009; strong (autosomal dominant, PanelApp Australia)
- HBB (hemoglobin subunit beta): strong (autosomal dominant, Labcorp Genetics (formerly Invitae)) PMID:8704193 PMID:10870884; strong (autosomal dominant, PanelApp Australia) PMID:20301599 PMID:29700171
